Organism: Mus musculus
Source: miEAA, NPInter mature

microRNAs (7):
mmu-miR-29b-3p mmu-miR-497a-5p mmu-miR-376c-3p mmu-miR-143-3p mmu-miR-29c-3p mmu-miR-329-3p mmu-miR-362-5p

microRNA set: NONMMUG001134
